Organism: Homo sapiens
Source: ChEA3 tissue library, muscle
Content: genes co-expressed with the factor in samples of this tissue

Co-expressed genes (300):
GCM1, KLLN, SETP5, HES7, FCGR2A, CPA5, U91328.2, AC004386.4, SPAG6, RP11-54D18.2, DLX6, UBAP2, HPGDS, CCAR1, AC104389.1, CFAP210, AHSP, TMEM107, ABCB5, CTD-3105H18.16, SCUBE2, POU2F3, NEK8, CLDND2, RP11-701H24.9,
RPL21, TMC5, CTC1, AC008686.1, NPM1P14, RBMX, RPS2P45, LRRC37A9P, ZBED8, RTL1, CSKMT, DKC1, GNL3, VSIG8, LNP1, TUBA5P, ZNF628, H2BC6, NOP58, AC003002.6, H2BC7, SEPTIN7P9, PMS2P7, CCNL1, CTD-2554C21.1,
DBP, H2BC15, SLC25A48, WRAP53, ZIC4, C12orf57, RANBP1, SOX1, RP11-638L3.4, KRT28, HEMGN, CYB5D2, HES1, EIF4A2, MIA-RAB4B, YPEL5P3, RP11-339F13.2, GSTA7P, AC015922.5, SETP7, SLC2A7, CCDC28A-AS1, GBP1P1, RNF126P1, SDR42E2,
TRBV30, UGT1A9, ABHD17AP4, HBZP1, CHCHD3P3, RBM43P1, AC004980.7, TRO, CH17-39B16.2, ALDOB, WBP1, RP11-435I10.5, NOP56, UST, RP11-613M5.1, RP11-795H16.2, SCAND3, RP11-382N13.3, MFSD8, ANKRD66, XXBAC-B33L19.15, RP11-644F5.15, HNRNPCL4, HMGB3P2, AC092066.6,
SLFN14, AP001258.5, BLTP3A, CGA, RP11-400G3.5, PKD2L1, RPL7P46, TM4SF4, CALR3, IFITM5, RPS3AP33, SFTPA1, SUMO1P4, AC003002.4, SNHG33, CDC5L, CXCL17, MAGED4, EEF1E1-BLOC1S5, C19orf44, MEP1B, H3C6, HNRNPA1P12, GYPB, C7orf33,
NIFKP4, CEP83, ZNF324B, BCDIN3D, CELF5, LRP2BP, UGT1A10, CT55, CTD-2006C1.10, RP11-628J14.1, CTD-2561J22.3, LRRC37A, TRAT1, RFPL4AP6, HOXA10-HOXA9, CREB3L3, RP11-290H9.2, DDX11L16, AC255093.1, CSH1, RP11-727F15.14, H2BC18, MS4A5, PROCA1, KCNMB2,
RFESD, AC083899.1, RP11-108O10.8, RPL37AP1, HNRNPA1P15, PCNX2, METTL14, RP11-305B6.1, RP11-540D14.8, HNRNPA3P11, GRK1, GBA3, PGC, RP11-453E17.4, ING1, SLU7, FKBP6, CCDC134, RP1-169K13.3, MRPL55, H4C16, PHOSPHO1, CH17-270A2.2, ENPP7, HAUS6P3,
RP11-578F21.2, H4C9, IP6K2, RP11-54F2.1, PDGFA, FASLG, WDR38, KLHL35, RP11-564P9.1, PRPF3, TAF1D, AC091492.2, CTD-2158P22.1, ATRIP, SYCP3, AD000671.6, H4C15, ARHGAP11B, KRT17P1, HMGB3P22, SPATA31F1, SUGP1, LIN37, ELL2P1, RBM14-RBM4,
RP11-446E24.4, RLN2, CTD-2207L17.1, RP11-167N4.4, TULP1, RP11-434D2.9, H2AC12, CTD-2006C1.13, RP5-994D16.12, PMS2P2, ZGPAT, AGTR2, RP11-43P5.1, H2BC8, PRG2, DDX39B, DMP1, SNHG32, H1-12P, RP1-34L19.1, POP4, FSCN1P1, NDUFS7, GPR35, ZNF75A,
RP11-468E2.6, BOLA1, PAQR5, KCNA6, CRH, DNAI7, TOP3BP1, C10orf62, METTL15, FAM221B, NCF1B, LRRC37A3, C20orf202, MMP13, TNFSF9, COX7C, ASPDH, APOF, PSG3, P2RY12, CCNB3, GFAP, QRICH1, GPR21, WNT7A,
SOWAHA, C19orf81, GYPA, SLC6A19, BTNL3, MRPL37P1, TSGA13, IWS1, TNFRSF13C, SUCLG2P2, TRMT10A, SPTA1, C2CD4B, RABGGTB, SCUBE1, LYPD4, TRAF6, AL358852.1, RP11-154D6.2, ZNF566, PUS1, ARIH2OS, CTSE, SP5, FAM110B,
AC007906.1, SIAH3, HMGN1P14, TMUB2, GNG3, H3C10, ING4, MTERF2, GRM3, RAP2CP1, CYP2D7, GPR85, ADAMTS7P1, CROCC2, CATIP, H2AC17, NF1P10, MTHFD2P1, LRRC36, SLC15A1, ZSCAN23, USP43, TTC33, ARHGEF40, FGF4

Transcription factor: EMX2 (empty spiracles homeobox 2)
